Organism: Homo sapiens
Source: Enrichr library Jensen DISEASES
Set type: genes associated with a disease
Resource: http://diseases.jensenlab.org/

Genes (18):
JOSD2 ATXN2 VCP FXN JOSD1 ATP2B3 CA11 PLEKHG4 UBE4B DNAJC8 ATN1 ATXN3L FGF14 ATXN3 PPP2R2B RAD23A HTT TBP

Gene set: Machado-Joseph disease
